Organism: Homo sapiens
Source: Harmonizome dataset InterPro Predicted Protein Domain Annotations
Set type: protein domain
Association: protein-protein domain associations by sequence similarity to domain signatures
Measurement: association by computational motif search

Genes (19):
ACAP1, PLCB1, PLCB2, PLCB3, PLCB4, PLCD1, PLCD3, PLCD4, PLCE1, PLCG1, PLCG2, PLCH1, PLCH2, PLCL1, PLCL2, PLCXD1, PLCXD2, PLCXD3, PLCZ1

Gene set: Phospholipase C, phosphatidylinositol-specific , X domain
Link: https://www.ebi.ac.uk/interpro/entry/IPR000909
